Organism: Rattus norvegicus
Source: Rat Genome Database disease ontology annotations
Evidence codes: ISO sequence orthology

Genes annotated directly (1):
- L1cam (L1 cell adhesion molecule): ISO from CTD; ISO from OMIM; ISO from ClinVar PMID:10797421

Disease: Partial Agenesis of Corpus Callosum, X-Linked
Identifier: DOID:9006167
Synonyms: X-LINKED COMPLICATED CORPUS CALLOSUM DYSGENESIS
Parent terms: is a X-linked monogenic disease; is a Partial Agenesis of Corpus Callosum
